# (E)-2-STYRYLCHROMONE

Organism: Homo sapiens
Source: DGIdb

Targets (6):
- ATAD5 (ATPase family AAA domain containing 5): DTC
- NFE2L2 (NFE2 like bZIP transcription factor 2): DTC
- SMN1 (survival of motor neuron 1, telomeric): DTC
- SMN2 (survival of motor neuron 2, centromeric): DTC
- RAB9A (RAB9A, member RAS oncogene family): DTC
- NPSR1 (neuropeptide S receptor 1): DTC
